Gene list: mitotic sister chromatid cohesion (GO:0007064)
Species: Caenorhabditis elegans
Database: WormEnrichr library GO Biological Process GeneRIF Predicted zscore
Set type: genes predicted for the term from their co-expression with genes already linked to it

Genes (200):
C30G12.6, sep-1, ect-2, F25G6.9, apr-1, npp-6, hrpk-2, pole-1, rrf-3, T16G12.6, T24B8.7, imb-3, msh-5, ubr-5, nos-1, ztf-20, tbck-1, sas-1, tbcd-1, spd-5, btf-1, sumv-1, lin-36, D2005.4, C28A5.1,
rtel-1, cyk-4, R119.1, icp-1, M116.5, ints-4, Y37H2A.18, rmh-1, W09D6.1, let-363, parg-1, T23H2.3, rpb-2, vps-18, dhc-1, athp-2, K05C4.4, rod-1, trr-1, him-17, clk-2, pold-1, Y57A10A.1, lex-1, srgp-1,
hcp-6, him-1, gex-3, hcp-1, ekl-6, met-2, C27F2.7, cdc-5L, hcp-2, mcm-10, cmtr-1, polq-1, pid-5, herd-1, apc-17, F54B3.1, pqn-59, gsox-1, apc-1, spd-2, athp-1, sftb-1, msh-2, usp-48, nefr-1,
heri-1, npp-3, duo-1, cku-70, scc-3, rha-1, lin-49, hira-1, htp-3, swsn-7, gei-6, xpf-1, cdt-2, nfi-1, mre-11, C16A11.4, ints-1, emb-5, isw-1, rcor-1, set-5, zen-4, Y110A7A.9, pig-1, klp-19,
glh-3, tra-2, Y53F4B.9, T07C4.3, zyg-9, ints-2, mel-28, dcaf-1, lin-5, rif-1.1, let-711, scc-1, rga-3, dcr-1, snpc-4, Y119C1A.1, npp-15, smc-3, ego-1, ccar-1, Y48G1C.8, T26A5.2, zim-3, evl-14, ddx-19,
ani-1, duo-3, bath-12, Y57A10A.4, F54E12.2, C50F2.2, mcm-2, npp-21, dna-2, mip-2, egl-45, ani-2, msh-6, rad-50, morc-1, aspm-1, orc-1, B0511.12, rgr-1, wrn-1, nop-1, D1044.6, bltp-2, npp-8, brf-1,
spt-16, mtr-4, pcaf-1, hcp-4, top-2, smgl-2, prp-8, nmy-2, spdl-1, F26G1.1, glp-1, smc-4, wee-1.3, citk-2, hsr-9, ppm-1.D, mut-7, ythc-2, atm-1, dog-1, spr-5, gcn-2, C32D5.10, rsa-2, gon-4,
puf-8, ama-1, bmk-1, spt-5, bath-34, plk-1, fcd-2, tim-1, atl-1, sin-3, npp-14, npp-10, K12D12.5, smc-6, orc-4, lin-13, Y35H6.3, xpo-1, scc-2, smc-5, mes-4, F01G4.4, thoc-2, ints-7, ulp-2
